Organism: Homo sapiens
Source: Harmonizome dataset GWASdb SNP-Phenotype Associations
Set type: phenotype
Association: gene-phenotype associations by manual GWAS curation
Measurement: genetic association by data aggregation from genome-wide association and other genetic association studies

Genes (10):
ATXN2 SHROOM3 NAT8 ALMS1P1 SLC34A1 GCKR PRKAG2 SLC7A9 DAB2 TFDP2

Gene list: abnormal glomerular filtration rate
An anomaly in the volume of water filtered out of plasma through glomerular capillary walls into Bowman's capsules per unit of time. (Human Phenotype Ontology, HP_0012212)
Link: http://jjwanglab.org/gwasdb/gwasdb2/gwasdb2/go_trait/HP:0012212
